GO term: biotin transmembrane transporter activity
Species: Macaca mulatta
Database: Gene Ontology annotations
Description: Enables the transfer of biotin from one side of a membrane to the other. Biotin is cis-tetrahydro-2-oxothieno(3,4-d)imidazoline-4-valeric acid; the (+) enantiomer is very widely distributed in cells and serves as a carrier in a number of enzymatic beta-carboxylation reactions.
Identifier: GO:0015225
Parent terms: is a monocarboxylic acid transmembrane transporter activity; is a vitamin transmembrane transporter activity; is a sulfur compound transmembrane transporter activity
Aspect: molecular function
Evidence codes: IEA electronic annotation; ISS sequence or structural similarity

Genes annotated directly (3):
- SLC27A1 (solute carrier family 27 member 1): enables, IEA
- SLC5A6 (solute carrier family 5 member 6): enables, IEA
- ABCG2 (ATP binding cassette subfamily G member 2): enables, ISS
